Organism: Schizosaccharomyces pombe
Source: Gene Ontology annotations
Aspect: molecular function
Evidence codes: IBA biological aspect of ancestor

Genes annotated directly (2):
- SPOM_SPBC115.03 (gfo/idh/mocA family oxidoreductase): enables, IBA
- SPOM_SPAC26H5.09C (gfo/idh/mocA family oxidoreductase): enables, IBA

Further genes annotated to more specific terms (9):
cgs1, ckb2, ecl1, ecl2, ecl3, mei3, nif1, rum1, skb15

GO term: kinase inhibitor activity
Binds to and stops, prevents or reduces the activity of a kinase.
Identifier: GO:0019210
Parent terms: is a enzyme inhibitor activity; is a kinase regulator activity
Child terms with annotated genes: protein kinase inhibitor activity (9)
